Organism: Homo sapiens
Source: Harmonizome dataset GO Biological Process Annotations 2025
Set type: biological process
Association: gene-biological process associations from curated gene annotations
Measurement: association by literature curation

Genes (7):
- NKX6-1 (NK6 homeobox 1)
- PDHX (pyruvate dehydrogenase complex component X)
- USF1 (upstream transcription factor 1)
- ADCY8 (adenylate cyclase 8)
- USF2 (upstream transcription factor 2, c-fos interacting)
- MLXIPL (MLX interacting protein like)
- AGER (advanced glycosylation end-product specific receptor)

Gene set: hexose mediated signaling
A series of molecular signals mediated by the detection of hexose. (Gene Ontology, GO_0009757)
Link: http://amigo.geneontology.org/amigo/term/GO:0009757
